Organism: Rattus norvegicus
Source: Rat Genome Database disease ontology annotations
Evidence codes: ISO sequence orthology

Genes annotated directly (1):
- Mir140 (microRNA 140): ISO from OMIM

Disease: spondyloepiphyseal dysplasia Nishimura type
A spondyloepiphyseal dysplasia characterized by disproportionate short stature with short limbs, small hands and feet, midface hypoplasia with a small nose, mild spondylar dysplasia, delayed epiphyseal ossification of the hip and knee, and severe brachydactyly with cone-shaped phalangeal epiphyses that has material basis in heterozygous gain-of-function mutation in the MIR140 gene on chromosome 16q22.1.
Identifier: DOID:0112288
Synonyms: SEDN; SPONDYLOEPIPHYSEAL DYSPLASIA MIR140 TYPE NISHIMURA
Parent terms: is a autosomal dominant disease; is a spondyloepiphyseal dysplasia
